phospholipid scramblase activity
Schizosaccharomyces pombe, Gene Ontology annotations

Catalysis of the movement of phospholipids from one membrane bilayer leaflet to the other, by an ATP-independent mechanism.

Identifier: GO:0017128
Parent terms: is a intramembrane lipid carrier activity
Aspect: molecular function
Evidence codes: IBA biological aspect of ancestor; IEA electronic annotation; ISO sequence orthology; ISS sequence or structural similarity

Genes annotated directly (4):
- atg9 (autophagy-associated protein Atg9): enables, ISS (has input 1-phosphatidyl-1D-myo-inositol 3-phosphate(3-); part of phospholipid translocation; part of autophagosome assembly; has input 1,2-diacyl-sn-glycero-3-phosphocholine; part of phospholipid translocation); IBA
- ist2 (transporter Ist2): enables, IBA
- pls1 (phospholipid scramblase): enables, IEA; IBA
- SPOM_SPAPB1A10.07C (sphingolipid biosynthesis protein): enables, ISO
